Erythroblast, Bone marrow
Mus musculus, CellMarker 2.0

Cell Ontology: CL:0000765
Papers: m 6 A RNA Methylation Maintains Hematopoietic Stem Cell Identity and Symmetric Commitment. Cell reports 2019 (PMID 31412241)
Tissue: Bone marrow
Condition: normal

Marker genes (2):
- Ly76 (lymphocyte antigen 76): experiment (PMID 31412241)
- Tfrc (transferrin receptor): reported as CD71; experiment (PMID 31412241)
